# Obesity due to congenital leptin deficiency

Organism: Homo sapiens
Source: Orphanet rare diseases and associated genes

Congenital leptin deficiency is a form of monogenic obesity characterised by severe early-onset obesity and marked hyperphagia.

Associated genes (1):
- LEP (leptin): disease-causing germline mutation(s), PMID:26567097

Identifier: ORPHA:66628
Parent terms: is a Genetic non-syndromic obesity; is a Endocrinopathy with congenital hypogonadotropic hypogonadism as a major feature
